Organism: Saccharomyces cerevisiae S288C
Source: Gene Ontology annotations
Aspect: molecular function
Evidence codes: IEA electronic annotation; ISS sequence or structural similarity

Genes annotated directly (2):
- GRS1 (glycine--tRNA ligase): enables, ISS; IEA
- GRS2 (putative glycine--tRNA ligase): enables, ISS; IEA

GO term: ATP:ATP adenylyltransferase activity
Catalysis of the reaction: 2 ATP + H+ = diphosphate + P(1),P(4)-bis(5'-adenosyl)tetraphosphate.
Identifier: GO:0141192
Parent terms: is a adenylyltransferase activity
